PMC10175786-Table4.XLSX-Sheet 1-GSE9750 AND GSE63514 NOT GSE7410 NOT Ferrotosis Genes NR4A2
Homo sapiens, Enrichr library Rummagene transcription factors

Study: PMC10175786, GSE9750, GSE63514, GSE7410
Set type: gene sets mined from supplementary tables of open-access papers
Resource: https://rummagene.com/

Genes (195):
ACOT9, AKR1B1, APOD, ARHGAP4, ASF1B, AURKB, BBOX1, BEX4, BRIP1, BUB1B, CCDC69, CCNA2, CCND1, CCNE2, CCNF, CD177, CD207, CDA, CDC20, CDC25A, CDC25B, CDC25C, CDCA3, CDK2, CDKN2C,
CEACAM21, CELSR3, CENPI, CERS4, CMKLR2, CNGA1, COL17A1, CRABP2, CRISP2, CRYL1, CST6, CWH43, CXCR2, CYP2B6, CYP2J2, CYP3A5, DEPTOR, DHRS9, DIRAS2, DNA2, DNM3, DNMT1, DOK4, DSCC1, DUSP2,
E2F8, EGR1, EGR2, EIF2AK2, EPB41L3, EPHA1, EPHX2, ERCC6L, EREG, FANCG, FBXO5, FMO2, FOXRED2, GCNT3, GINS1, GPR183, GPR19, GPX3, GUSB, GYS2, HJURP, HLTF, HOXC6, HPGD, HPRT1,
HYAL1, IL18, IL1R2, IL36RN, IPO9, ITPR2, IVL, KIF14, KLK11, KLK13, KLK8, KRT2, KRT32, LDOC1, LRRC20, MAB21L4, MALL, MAML3, MAOB, MARCKSL1, MDK, MEST, MGLL, MICA, MICB,
MKI67, MPHOSPH9, MRE11, MYBL2, NAP1L2, NASP, NCAPD3, NDRG4, NEMP1, NUDT1, NUP62CL, OR2F1, OR2F2, ORC6, OTUB2, P2RY2, PAQR4, PDGFD, PENK, PHYHIP, PIK3R3, PLAG1, PLK4, POLA1, POLE,
PPL, PRSS1, PRSS2, PRSS3, PRSS3P2, PSCA, PTK6, RDH16, RFC3, RFWD3, RGS20, RIBC2, RPA3, RPL39L, RSRC1, RYR1, SCCPDH, SCNN1B, SCNN1G, SEL1L3, SERPINB1, SHCBP1, SLC15A3, SLC16A1, SLC24A3,
SLC27A6, SLC35G2, SLC37A1, SLC52A1, SLC52A2, SLC5A1, SLPI, SMC1A, SMC2, SMPD2, SOSTDC1, SP4, SPDL1, SPINK2, STIL, SULT2B1, SYNGR3, TACC3, TBX3, TGM3, TGM5, TLR3, TM7SF2, TMEM106C, TMEM97,
TMPRSS11E, TNNT1, TOM1, TOPBP1, TPSAB1, TPSB2, TRIM16, TRIM16L, TRIP13, TTC22, TTC39A, UBE2C, UPK1A, UPP1, VAT1, WNT2B, WNT4, ZCCHC24, ZNF426, ZWINT
